Compound: Florfenicol
Species: Homo sapiens
Database: DSigDB
Evidence: PubChem bioassay activity

Targets (1):
- TDP1 (tyrosyl-DNA phosphodiesterase 1): Potency 2.8571 uM; Potency 2.9093 uM; Potency 4.1095 uM
